GO term: protein localization to Golgi apparatus
Species: Aspergillus nidulans FGSC A4
Database: Gene Ontology annotations
Description: A process in which a protein is transported to, or maintained in, a location within the Golgi apparatus.
Identifier: GO:0034067
Synonyms: protein localisation in Golgi apparatus; protein localization in Golgi apparatus
Parent terms: is a protein localization to organelle
Child terms with annotated genes: protein retention in Golgi apparatus (4)
Aspect: biological process
Evidence codes: IBA biological aspect of ancestor; IEA electronic annotation

Genes annotated directly (3):
- ANIA_00634 (ADP-ribosylation factor family protein): involved in, IBA; IEA
- ANIA_05705 (GOLPH3/VPS74 family protein): involved in, IEA
- ANIA_05912 (Arf family GTPase ARL1): involved in, IEA

Further genes annotated to more specific terms (4):
- ANIA_05788 (uncharacterized protein)
- ANIA_06898 (ESCRT-III subunit protein DID4)
- ANIA_03642 (retromer subunit PEP8)
- ANIA_03061 (AAA family ATPase VPS4)
